CASC3 (Homo sapiens): relations recorded in curated interaction databases

CASC3 interacts with AKT1 (IntAct/BioGRID) [PMID 25640309]; ALYREF (BioGRID) [PMID 33961781, 35831314]; APC (IntAct/BioGRID) [PMID 25640309]; APOBEC3D (IntAct/BioGRID) [PMID 28514442, 33961781]; AQR (IntAct) [PMID 28502770]; ARGLU1 (BioGRID) [PMID 33961781]; ATXN2 (BioGRID) [PMID 29395067]; BCAS2 (IntAct) [PMID 28502770]; BMI1 (IntAct/BioGRID) [PMID 24457600, 34316702]; BUD31 (IntAct) [PMID 28502770]; CAND1 (IntAct/BioGRID) [PMID 21145461]; CAPZB (BioGRID) [PMID 35271311]; CASP8 (IntAct/BioGRID) [PMID 25640309]; CCDC9 (BioGRID) [PMID 33961781]; CDC40 (IntAct) [PMID 28502770]; CDC5L (IntAct) [PMID 28502770]; CDK6 (IntAct/BioGRID) [PMID 22094256]; CDKN2A (IntAct/BioGRID) [PMID 25640309]; CDX1 (IntAct/BioGRID) [PMID 28514442, 33961781]; CELF5 (IntAct/BioGRID) [PMID 28514442, 33961781]; CEP135 (IntAct) [PMID 35709258]; CHST15 (IntAct/BioGRID) [PMID 26496610]; CLK2 (IntAct/BioGRID) [PMID 28514442, 33961781]; CLK3 (BioGRID) [PMID 33961781]; CRNKL1 (IntAct) [PMID 28502770].
CASC3 interacts with CWC15 (IntAct) [PMID 28502770]; CWC22 (IntAct) [PMID 28502770]; DAZL (BioGRID) [PMID 29395067]; DDX21 (BioGRID) [PMID 35271311]; DDX6 (BioGRID) [PMID 35271311]; DHX8 (IntAct) [PMID 28502770]; DICER1 (IntAct) [PMID 21858095]; EFTUD2 (IntAct) [PMID 28502770]; EIF4A3 (BIND/IntAct/DIP/BioGRID/HPRD) [PMID 14973490, 16170325, 16209946, 16601204, 16923391, 16931718 and 13 more]; ELAVL1 (BioGRID) [PMID 19322201]; ELAVL2 (IntAct/BioGRID) [PMID 28514442, 33961781]; EP300 (BioGRID) [PMID 33742100]; ESR1 (IntAct/BioGRID) [PMID 31527615]; ESR2 (IntAct/BioGRID) [PMID 25640309, 29509190]; EWSR1 (BioGRID) [PMID 24999758]; FAM120A (BioGRID) [PMID 33961781]; FGFR4 (IntAct/BioGRID) [PMID 25640309]; FKBP9 (BioGRID) [PMID 33961781]; FMR1 (BioGRID) [PMID 29395067]; GRB2 (BioGRID) [PMID 21988832]; GRSF1 (BioGRID) [PMID 32877691]; GSPT1 (BioGRID) [PMID 35271311]; GSPT2 (IntAct/BioGRID) [PMID 28514442, 33961781]; HADHB (BioGRID) [PMID 35831314]; HNRNPC (BioGRID) [PMID 33961781].
CASC3 interacts with HNRNPCL1 (BioGRID) [PMID 33961781]; HNRNPL (BioGRID) [PMID 28611215]; HNRNPUL2 (BioGRID) [PMID 33961781]; ILF2 (BioGRID) [PMID 33961781]; KDM1B (IntAct/BioGRID) [PMID 26496610]; KIF1C (BioGRID) [PMID 33961781]; KRTAP6-2 (IntAct/BioGRID) [PMID 32296183]; LARP4B (BioGRID) [PMID 33961781]; LIN28A (BioGRID) [PMID 33961781]; LLGL2 (IntAct/BioGRID) [PMID 26496610]; LSM12 (BioGRID) [PMID 29395067, 33961781]; LUC7L (IntAct/BioGRID) [PMID 26186194, 28514442, 33961781]; LUC7L2 (IntAct/BioGRID) [PMID 26186194, 28514442, 33961781]; MAGOH (IntAct/DIP/BioGRID/HPRD) [PMID 14973490, 16170325, 16209946, 16923391, 16931718, 18066079 and 8 more]; MAGOHB (IntAct/BioGRID) [PMID 28502770, 35831314]; MAP7 (BioGRID) [PMID 33961781]; MAPRE1 (BioGRID) [PMID 35271311]; MCRIP2 (BioGRID) [PMID 33961781]; MED12 (IntAct/BioGRID) [PMID 26496610]; MEX3B (BioGRID) [PMID 29395067]; MIR128-1 (BioGRID) [PMID 28431233]; MNDA (IntAct/BioGRID) [PMID 25665578]; MYC (BioGRID) [PMID 35013218]; MYCN (BioGRID) [PMID 35013218]; NBN (IntAct/BioGRID) [PMID 25640309].
CASC3 interacts with NKAPD1 (IntAct/BioGRID) [PMID 28514442, 33961781]; NOP53 (BioGRID) [PMID 33961781]; NPM1 (BioGRID) [PMID 35271311]; NR2C2 (BioGRID) [PMID 30463901]; NUFIP2 (BioGRID) [PMID 33961781]; NUP42 (BioGRID) [PMID 33961781]; NXF1 (IntAct/BioGRID) [PMID 22658674, 28514442, 33961781]; OTUD6B (BioGRID) [PMID 36059274]; PABPC1 (BioGRID) [PMID 29395067]; PABPC5 (BioGRID) [PMID 33961781]; PAIP1 (BioGRID) [PMID 33961781]; PAIP2 (BioGRID) [PMID 29395067]; PAIP2B (BioGRID) [PMID 33961781]; PER1 (BioGRID) [PMID 33961781]; PHB1 (IntAct/BioGRID) [PMID 25640309]; PINK1 (BioGRID) [PMID 31300519]; PLEKHA4 (BioGRID) [PMID 31091453]; PLRG1 (IntAct) [PMID 28502770]; PNN (IntAct/BioGRID) [PMID 28514442, 33961781]; PPIL1 (IntAct) [PMID 28502770]; PRDM5 (IntAct/BioGRID) [PMID 28514442, 33961781]; PRKRIP1 (IntAct) [PMID 28502770]; PRPF19 (IntAct) [PMID 28502770]; PRPF8 (IntAct) [PMID 28502770]; PRR11 (BioGRID) [PMID 26186194].
CASC3 interacts with PRRC2A (BioGRID) [PMID 29395067]; PSPC1 (BioGRID) [PMID 35271311]; PTPN1 (IntAct/BioGRID) [PMID 25640309]; PTPRJ (IntAct/BioGRID) [PMID 25640309]; PUF60 (BioGRID) [PMID 33961781]; PURG (BioGRID) [PMID 33961781]; PYM1 (IntAct/DIP/BioGRID) [PMID 19478851, 28514442, 33961781]; R3HDM2 (BioGRID) [PMID 29395067]; RAF1 (BioGRID) [PMID 36244648]; RALY (BioGRID) [PMID 33961781]; RARA (BioGRID) [PMID 35271311]; RBM22 (IntAct) [PMID 28502770]; RBM3 (BioGRID) [PMID 26472337]; RBM39 (BioGRID) [PMID 28302793]; RBM47 (BioGRID) [PMID 29395067]; RBM8A (IntAct/DIP/BioGRID) [PMID 16170325, 16209946, 16601204, 16923391, 16931718, 18066079 and 7 more]; RBMS1 (BioGRID) [PMID 29395067]; RBMS2 (BioGRID) [PMID 33961781]; REXO4 (BioGRID) [PMID 33961781]; RNPS1 (BioGRID) [PMID 33961781]; RPLP0 (BioGRID) [PMID 35831314]; RPS16 (BioGRID) [PMID 35271311]; RTP3 (BioGRID) [PMID 33961781]; SAP18 (BioGRID) [PMID 33961781, 35831314]; SLU7 (IntAct) [PMID 28502770].
CASC3 interacts with SNIP1 (IntAct/BioGRID) [PMID 26186194, 28514442, 33961781]; SNRNP200 (IntAct) [PMID 28502770]; SNRNP40 (IntAct) [PMID 28502770]; SNRNP70 (BioGRID) [PMID 29802200]; SNRPA1 (IntAct) [PMID 28502770]; SNRPB (IntAct) [PMID 28502770]; SNRPB2 (IntAct) [PMID 28502770]; SNRPD1 (IntAct) [PMID 28502770]; SNRPD2 (IntAct) [PMID 28502770]; SNRPD3 (IntAct) [PMID 28502770]; SNRPE (IntAct) [PMID 28502770]; SNRPF (IntAct) [PMID 28502770]; SNRPG (IntAct) [PMID 28502770]; SNW1 (IntAct) [PMID 28502770]; SRP9 (BioGRID) [PMID 35271311]; SRRM2 (IntAct) [PMID 28502770]; SRSF1 (BioGRID) [PMID 33961781, 35831314]; SRSF3 (BioGRID) [PMID 33961781]; SRSF6 (BioGRID) [PMID 33961781]; SRSF7 (BioGRID) [PMID 33961781]; STAU1 (BIND/IntAct/HPRD) [PMID 12843282, 15680326]; SYF2 (IntAct) [PMID 28502770]; TDRD3 (BioGRID) [PMID 29395067]; THAP3 (BioGRID) [PMID 33961781]; THRAP3 (IntAct/BioGRID) [PMID 20123736, 35831314].
CASC3 interacts with TNIP2 (BioGRID) [PMID 27609421]; TRA2A (IntAct/BioGRID) [PMID 26186194, 28514442, 33961781]; TRIM67 (BioGRID) [PMID 36215168]; TSC1 (IntAct/BioGRID) [PMID 21653829]; U2AF2 (IntAct/BioGRID) [PMID 28514442, 33961781]; UBE2O (BioGRID) [PMID 34921745]; UPF1 (IntAct/DIP/BioGRID) [PMID 18066079, 19478851, 22522823, 35271311, 35831314]; UPF2 (IntAct/DIP/BioGRID) [PMID 18066079, 19478851, 20479275, 22522823, 35831314]; UPF3A (IntAct/BioGRID) [PMID 16601204, 28514442, 33961781]; UPF3B (IntAct/DIP/BioGRID) [PMID 16601204, 18066079, 19478851, 20479275, 22522823, 22961380 and 2 more]; VTI1B (IntAct/BioGRID) [PMID 26186194, 28514442]; XAB2 (IntAct) [PMID 28502770]; XPO1 (BioGRID) [PMID 26673895]; YBX1 (IntAct) [PMID 25497084]; YBX2 (BioGRID) [PMID 33961781]; YTHDF2 (BioGRID) [PMID 29395067]; YWHAB (IntAct/BioGRID) [PMID 36931259]; YWHAG (IntAct/BioGRID) [PMID 36931259]; YWHAH (IntAct/BioGRID) [PMID 36931259]; ZRANB1 (BioGRID) [PMID 35944360].
CASC3 is in a complex with EIF4A3 (IntAct/CORUM) [PMID 11532962, 14681455, 16209946, 16314458, 16797590, 16923391 and 3 more]; MAGOH (IntAct/CORUM) [PMID 11532962, 14681455, 16209946, 16314458, 16797590, 16923391 and 3 more]; MAGOHB (IntAct) [PMID 11532962, 14681455, 16923391, 18164611, 19478851, 21289489]; PYM1 (CORUM) [PMID 16209946]; RBM8A (IntAct/CORUM) [PMID 11532962, 14681455, 16209946, 16314458, 16797590, 16923391 and 3 more].